Organism: Homo sapiens
Source: DSigDB
Evidence: PubChem bioassay activity

Targets (7):
- ATXN2 (ataxin 2): Potency 35.4813 uM
- CBX1 (chromobox 1): Potency 70.7946 uM
- DRD1 (dopamine receptor D1): Potency 0.0461 uM; Potency 0.3548 uM
- EHMT2 (euchromatic histone lysine methyltransferase 2): Potency 1.6834 uM
- GLS (glutaminase): Potency 1.4125 uM
- STK33 (serine/threonine kinase 33)
- VDR (vitamin D receptor): Potency 7.9433 uM

Compound: CHEMBL225230
